Organism: Danio rerio
Source: ZFIN single-gene phenotypes, by affected structure or process
Aspect: biological process

Genes whose perturbation gives this phenotype (1):
- setdb2 (SET domain bifurcated histone lysine methyltransferase 2): (increased occurrence) WT + MO1-setdb2 ZDB-PUB-110128-11

Phenotype: peptidyl-lysine monomethylation
The methylation of peptidyl-lysine to form peptidyl-N6-methyl-L-lysine.
Identifier: GO:0018026
Parent terms: is a peptidyl-lysine methylation
